Organism: Homo sapiens
Source: Gene Ontology annotations
Aspect: biological process
Evidence codes: ISS sequence or structural similarity

Genes annotated directly (1):
- SLC30A2 (solute carrier family 30 member 2): involved in, ISS

GO term: zinc ion import into zymogen granule
The directed import of zinc(2+) from the cytosol, across an organelle membrane, into a zymogen granule.
Identifier: GO:0140915
Parent terms: is a zinc ion import into secretory vesicle
